NTF4 (Homo sapiens): relations recorded in MSigDB transcription factor motif sets

NTF4 has its expression controlled by ETS2; GATA1; GATA3; GTF3A; HSF1; LMO2; PAX4; REPIN1; SMAD4; SP1; STAT5A; STAT5B; TCF3; TEAD1; ZEB1.